Compound: GNF-PF-3464
Species: Homo sapiens
Database: DGIdb

Targets (8):
- BAZ2B (bromodomain adjacent to zinc finger domain 2B): DTC
- KDM4A (lysine demethylase 4A): DTC
- ALOX15 (arachidonate 15-lipoxygenase): DTC
- VDR (vitamin D receptor): DTC
- APBA1 (amyloid beta precursor protein binding family A member 1): DTC
- POLB (DNA polymerase beta): DTC
- CACNA1B (calcium voltage-gated channel subunit alpha1 B): DTC
- HSD17B10 (hydroxysteroid 17-beta dehydrogenase 10): DTC
